CLEC11A (Homo sapiens): relations recorded in MSigDB transcription factor motif sets

CLEC11A has its expression controlled by ESR1; GFI1.